Disease: Idiopathic Hypogonadotropic Hypogonadism
Species: Homo sapiens
Database: Comparative Toxicogenomics Database
Identifier: MESH:C562785

Marker or mechanism genes (26):
- NSMF (NMDA receptor synaptonuclear signaling and neuronal migration factor): OMIM 146110
- HS6ST1 (heparan sulfate 6-O-sulfotransferase 1): OMIM 146110
- PROKR2 (prokineticin receptor 2): OMIM 146110
- SEMA3A (semaphorin 3A): OMIM 146110
- FEZF1 (FEZ family zinc finger 1): OMIM 146110
- SEMA3E (semaphorin 3E): OMIM 146110
- KISS1R (KISS1 receptor): OMIM 146110
- DUSP6 (dual specificity phosphatase 6): OMIM 146110
- FGF8 (fibroblast growth factor 8): OMIM 146110
- CCDC141 (coiled-coil domain containing 141): OMIM 146110
- SOX10 (SRY-box transcription factor 10): OMIM 146110
- FGF17 (fibroblast growth factor 17): OMIM 146110
- KISS1 (KiSS-1 metastasis suppressor): OMIM 146110
- SRA1 (steroid receptor RNA activator 1): OMIM 146110
- AXL (AXL receptor tyrosine kinase): OMIM 146110
- ANOS1 (anosmin 1): OMIM 146110
- SPRY4 (sprouty RTK signaling antagonist 4): OMIM 146110
- GNRH1 (gonadotropin releasing hormone 1): PMID 19535795
- GNRHR (gonadotropin releasing hormone receptor): OMIM 146110
- FGFR1 (fibroblast growth factor receptor 1): OMIM 146110
- WDR11 (WD repeat domain 11): OMIM 146110
- CHD7 (chromodomain helicase DNA binding protein 7): OMIM 146110
- FLRT3 (fibronectin leucine rich transmembrane protein 3): OMIM 146110
- TAC3 (tachykinin precursor 3): OMIM 146110
- PROK2 (prokineticin 2): OMIM 146110
- TACR3 (tachykinin receptor 3): OMIM 146110
